negative regulation of CD8-positive, alpha-beta T cell differentiation
Macaca mulatta, Gene Ontology annotations

Any process that stops, prevents, or reduces the rate of CD8-positive, alpha-beta T cell differentiation.

Identifier: GO:0043377
Synonyms: down regulation of CD8-positive, alpha-beta T cell differentiation; down-regulation of CD8-positive, alpha-beta T cell differentiation; downregulation of CD8-positive, alpha-beta T cell differentiation; negative regulation of CD8-positive T lymphocyte differentiation; negative regulation of CD8-positive T-cell differentiation; negative regulation of CD8-positive T-lymphocyte differentiation
Parent terms: is a regulation of CD8-positive, alpha-beta T cell differentiation; is a negative regulation of alpha-beta T cell differentiation; is a negative regulation of CD8-positive, alpha-beta T cell activation
Regulates: negatively regulates CD8-positive, alpha-beta T cell differentiation
Aspect: biological process
Evidence codes: IEA electronic annotation

Genes annotated directly (2):
- SOCS1 (suppressor of cytokine signaling 1): involved in, IEA
- ZBTB7B (zinc finger and BTB domain containing 7B): involved in, IEA
